microRNA set: GO0007171 activation of transmembrane receptor protein tyrosine kinase activity
Species: Mus musculus
Database: miEAA, miRWalk GO mature

microRNAs (1):
mmu-miR-15a-5p
